mitochondrial ribosome assembly
Canis lupus familiaris, Gene Ontology annotations

The aggregation, arrangement and bonding together of the mitochondrial ribosome and of its subunits.

Identifier: GO:0061668
Parent terms: is a ribosome assembly
Child terms with annotated genes: mitochondrial small ribosomal subunit assembly (6); mitochondrial large ribosomal subunit assembly (11)
Aspect: biological process
Evidence codes: IBA biological aspect of ancestor; IEA electronic annotation

Genes annotated directly (5):
- NOA1 (nitric oxide associated 1): involved in, IEA
- MPV17L2 (MPV17 mitochondrial inner membrane protein like 2): involved in, IEA
- NGRN (neugrin, neurite outgrowth associated): involved in, IBA
- MPV17L (MPV17 mitochondrial inner membrane protein like): involved in, IEA
- MTERF3 (mitochondrial transcription termination factor 3): involved in, IBA; IEA

Further genes annotated to more specific terms (16):
TFB1M, NSUN2, RBFA, DDX28, MRM2, MTG1, METTL17, DHX30, GTPBP10, GTPBP6, MTG2, MCAT, ERAL1, MALSU1, MRM3, FASTKD2
